Williams-Beuren syndrome
Mus musculus, Rat Genome Database disease ontology annotations

A syndrome that is characterized by mild to moderate intellectual disability, a broad forehead, a short nose with a broad tip, full cheeks, and a wide mouth with full lips and difficulty with visual-spatial tasks and has material basis in hemizygous deletion of 1.5 to 1.8 Mb on chromosome 7q11.23.

Identifier: DOID:1928
Synonyms: Beuren syndrome; chromosome 7q11.23 deletion syndrome; chromosome 7q11.23 deletion syndrome, 1.5- to 1.8-MB; Fanconi Schlesinger syndrome; hypercalcemia-supravalvar aortic stenoses; hypercalcemia supravalvar aortic stenosis
Parent terms: is a autosomal dominant disease; is a chromosomal deletion syndrome; is a intellectual disability; is a supravalvular aortic stenosis
Evidence codes: IAGP association of genotype and phenotype; IMP mutant phenotype; ISO sequence orthology

Genes annotated directly (15):
- Baz1b (bromodomain adjacent to zinc finger domain, 1B): IAGP from MouseDO; ISO from ClinVar; ISO from CTD PMID:16448863
- Bud23 (BUD23, rRNA methyltransferase and ribosome maturation factor): ISO PMID:11978965
- Clip2 (CAP-GLY domain containing linker protein 2): IAGP from MouseDO; IMP PMID:12195424
- Dlg4 (discs large MAGUK scaffold protein 4): IAGP from MouseDO; ISO from CTD PMID:20952458
- Dnajc30 (DnaJ heat shock protein family (Hsp40) member C30): ISO PMID:12073013
- Eif4h (eukaryotic translation initiation factor 4H): IAGP from MouseDO; ISO PMID:8812460
- Eln (elastin): ISO from CTD; ISO PMID:10533027; ISO from ClinVar PMID:10942104; 1 more
- Fkbp6 (FK506 binding protein 6): ISO PMID:9782077
- Fzd3 (frizzled class receptor 3): ISO PMID:9147651
- Gtf2i (general transcription factor II I): IAGP from MouseDO; ISO from CTD PMID:20007321
- Gtf2ird1 (general transcription factor II I repeat domain-containing 1): IAGP from MouseDO; ISO from CTD PMID:20007321
- Lat2 (linker for activation of T cells family, member 2): ISO PMID:11003705
- Mlxipl (MLX interacting protein-like): ISO from CTD
- Ncf1 (neutrophil cytosolic factor 1): ISO PMID:16532385
- Rcc1l (reculator of chromosome condensation 1 like): ISO PMID:12073013

Genes annotated directly: IAGP from MouseDO (4):
Src, Lox, Fzd9, Limk1
